UDP-xylosyltransferase activity
Bos taurus, Gene Ontology annotations

Catalysis of the transfer of a xylosyl group from UDP-xylose to an acceptor molecule.

Identifier: GO:0035252
Parent terms: is a UDP-glycosyltransferase activity; is a xylosyltransferase activity
Child terms with annotated genes: protein xylosyltransferase activity (2); ribitol beta-1,4-xylosyltransferase activity (1); xylosyl alpha-1,3-xylosyltransferase activity (1); EGF-domain serine xylosyltransferase activity (1); UDP-D-xylose:beta-D-glucoside alpha-1,3-D-xylosyltransferase activity (2)
Aspect: molecular function
Evidence codes: IBA biological aspect of ancestor; IEA electronic annotation; ISS sequence or structural similarity

Genes annotated directly (1):
- POGLUT1 (protein O-glucosyltransferase 1): enables, ISS; IBA; IEA

Genes annotated directly: enables, IEA (4):
- XXYLT1 (xyloside xylosyltransferase 1)
- GXYLT1 (glucoside xylosyltransferase 1)
- GXYLT2 (glucoside xylosyltransferase 2)
- POGLUT2 (protein O-glucosyltransferase 2)

Further genes annotated to more specific terms (3):
RXYLT1, XYLT1, XYLT2
